Organism: Homo sapiens
Source: LncTarD

Positively regulated targets (1):
- UCA1 (urothelial cancer associated 1): Colorectal cancer, transcriptional regulation, cell proliferation(+);cell metastasis(+);prognosis(-); PMID 26238511

Regulator (lncRNA or gene): ETS2 (ETS proto-oncogene 2, transcription factor)
